Gene list: sulindac sulfone
Species: Homo sapiens
Database: Harmonizome dataset CTD Gene-Chemical Interactions
Description: A sulfone metabolite of sulindac that inhibits cell growth by inducing apoptosis independently of cyclooxygenase inhibition. It inhibits the development and induces regression of premalignant adenomatous polyps. Lipoxygenase and Cox-2 inhibitor. (Chemical Entities of Biological Interest Ontology, CHEBI_64212)
Link: http://ctdbase.org/detail.go?type=chem&acc=C025463
Set type: chemical
Association: gene-chemical associations by manual literature curation
Measurement: association by literature curation

Genes (47):
AKR1B1, AKR1B10, AKT1, ALOX15, AR, CASP3, CASP8, CCND1, CDKN1A, CDKN1B, CTNNB1, EGFR, ERBB2, ERBB3, ESR1, GATA6, GSTP1, HINT1, HPGD, IL24, KLK3, MAP2K1, MAP2K4, MAPK1, MAPK3,
MAPK8, MMP7, NFKBIA, NGFR, NQO1, PCNA, PDE2A, PDE5A, PGR, PPARG, PRKG1, PTGS2, RELA, TNF, UGT1A1, UGT1A10, UGT1A3, UGT1A4, UGT1A8, UGT2B7, VASP, YWHAE
